oxidoreductase activity, acting on the CH-CH group of donors, NAD or NADP as acceptor
Danio rerio, Gene Ontology annotations

Catalysis of an oxidation-reduction (redox) reaction in which a CH-CH group acts as a hydrogen or electron donor and reduces NAD or NADP.

Identifier: GO:0016628
Parent terms: is a oxidoreductase activity, acting on the CH-CH group of donors
Child terms with annotated genes: biliverdin reductase [NAD(P)H] activity (1); 2,4-dienoyl-CoA reductase (NADPH) activity (3); enoyl-[acyl-carrier-protein] reductase [NAD(P)H] activity (2); dihydropyrimidine dehydrogenase (NADP+) activity (2); 2-alkenal reductase [NAD(P)H] activity (1); enone reductase activity (2); 15-oxoprostaglandin 13-reductase [NAD(P)+] activity (2); 7-dehydrocholesterol reductase activity (1); Delta14-sterol reductase activity (1); very-long-chain enoyl-CoA reductase activity (3); RNA dihydrouridine synthase activity (4); polyprenol dehydrogenase (NAD+) activity (1); dolichal reductase (NADPH) activity (1); polyprenal reductase activity (1)
Aspect: molecular function
Evidence codes: IDA direct assay; IEA electronic annotation; ISS sequence or structural similarity

Genes annotated directly (6):
- bdh2 (3-hydroxybutyrate dehydrogenase 2): enables, ISS
- dhcr7 (7-dehydrocholesterol reductase): enables, IDA PMID:28357621; IEA
- ptgr1.2 (prostaglandin reductase 1, tandem duplicate 2): enables, IEA
- ptgr2 (prostaglandin reductase 2): enables, IEA
- si:ch1073-429i10.1 (si:ch1073-429i10.1): enables, IEA
- srd5a3 (steroid 5 alpha-reductase 3): enables, ISS

Further genes annotated to more specific terms (17):
decr1, dus2, dpyda, mecr, dus3l, tecrb, dpydb, fasn, blvrb, srd5a2b, tecra, dhrsx, dus4l, si:dkey-238o13.4, decr2, tecrl2a, dus1l
